Organism: Homo sapiens
Source: Probes & Drugs

Targets (11):
- ALDH1A1 (aldehyde dehydrogenase 1 family member A1): biochemical pActivity 4.85
- FFP: biochemical pActivity 5.2
- GAA (alpha glucosidase): biochemical pActivity 4.55
- IMPA1 (inositol monophosphatase 1): biochemical pActivity 6.8
- L3MBTL1 (L3MBTL histone methyl-lysine binding protein 1): biochemical pActivity 4.4
- MAPK1 (mitogen-activated protein kinase 1): biochemical pActivity 4.8
- MAPT (microtubule associated protein tau): biochemical pActivity 4.38
- MCL1 (MCL1 apoptosis regulator, BCL2 family member): biochemical pActivity 5.9
- RORC (RAR related orphan receptor C): biochemical pActivity 4.9
- TGR: biochemical pActivity 4.05
- TP53 (tumor protein p53): biochemical pActivity 4.6

Compound: PD227096
